Organism: Drosophila melanogaster
Source: Alliance of Genome Resources disease annotations
Evidence codes: IEA electronic annotation

Associated genes (3):
- Dsor1 (Downstream of raf1): implicated via orthology, IEA based on Map2k1 (Mmu)
- Raf (Raf oncogene): implicated via orthology, IEA based on BRAF (Hsa), Braf (Mmu)
- Ras85D (Ras oncogene at 85D): implicated via orthology, IEA based on KRAS (Hsa)

Disease: cardiofaciocutaneous syndrome
A RASopathy characterized by unusually sparse, brittle, curly hair, macrocephaly, a prominent forehead and bi-temporal narrowing, intellectual disability, failure to thrive, congenital heart defects, short stature and skin abnormalities, and has material basis in mutation in the BRAF, MAP2K1, MAP2kK2 and KRAS genes.
Identifier: DOID:0060233
Synonyms: cardio-facial-cutaneous syndrome; cardio-facio-cutaneous syndrome; CFCS; CFC syndrome
Parent terms: is a monogenic disease; is a RASopathy; is a congenital heart disease; is a ectodermal dysplasia; is a Failure to Thrive; is a Facies
Child terms with annotated genes: cardiofaciocutaneous syndrome 1 (1); cardiofaciocutaneous syndrome 2 (1); cardiofaciocutaneous syndrome 3 (1); cardiofaciocutaneous syndrome 4 (1)
